# IRF8

Organism: Homo sapiens
Source: Harmonizome dataset JASPAR Predicted Human Transcription Factor Targets 2025
Set type: transcription factor
Association: target gene-transcription factor associations predicted using known transcription factor binding site motifs
Measurement: association by computational motif search

interferon regulatory factor 8. Interferon consensus sequence-binding protein (ICSBP) is a transcription factor of the interferon (IFN) regulatory factor (IRF) family. Proteins of this family are composed of a conserved DNA-binding domain in the N-terminal region and a divergent C-terminal region that serves as the regulatory domain. The IRF family proteins bind to the IFN-stimulated response element (ISRE) and regulate expression of genes stimulated by type I IFNs, namely IFN-alpha and IFN-beta. IRF family proteins also control expression of IFN-alpha and IFN-beta-regulated genes that are induced by viral infection. [provided by RefSeq, Jul 2008] (NCBI Entrez Gene Database, 3394)

Genes (2500):
H4C15, H3C7, FANCM, ISY1-RAB43, PCGF3, LILRB1, SH3BGRL, H2AC11, LCA5, IZUMO1, ANKRD37, PSMA2, MRPL32, TVP23C-CDRT4, FKBP3, ZNF564, ERBB2, STAT2, MRPL30, LBR, WDR19, LIN9, PPIL3, SLC9A7, PSMA7,
CEP44, ZIM3, MRPS23, SLC23A1, MEIG1, PEX12, H2BC4, PSMD4, MACC1, ZNF14, PRAMEF14, PRAMEF13, FA2H, DNPEP, USF1, TAF11L14, COX17, LAYN, DMD, SELENOP, ZNRF2, NUDCD2, STPG2, UGT2B17, PSMD14,
TMEM202, BRDT, GTF2IRD2B, FPGT-TNNI3K, TRIM16, PDAP1, BUD31, LPO, ARPC4-TTLL3, BUB1, SSX7, PAX1, BCAT1, RPL41, REG4, AK1, ASDURF, MCM8, TMEM39B, PRAMEF8, SPRR2F, SDF2, SPDYE8, SLC39A13-AS1, RTP4,
HSDL2, RIC8B, EDNRB, SEC23B, HSFX4, PIGBOS1, TMED10, IFITM2, DCLRE1C, ELOF1, SEC14L2, TRNT1, IL5RA, BCAS3, TENT5A, ATIC, GRK3, MRPL39, MRPL24, DLGAP5, RBM41, DDX18, STK24, KBTBD12, TNFRSF10B,
PRR3, KGD4, HMSD, RAB10, PCDH17, GOT1L1, CLDN10, SEC61G, HMMR, GRAP2, ALAS2, PSMD7, NOXRED1, RPS15, OMD, SATL1, ZNF711, ADAM29, KAT7, YOD1, NREP, RAD54L2, ZNF280A, ANTXR1, CSNK1G1,
SENP1, DPPA3, TMEM244, GLRA3, TBX3, MIA3, CARNS1, RPS4Y2, PSMD6, ALDH1A1, GOSR2, POLK, CLEC1A, RRAS2, PDPK1, MITD1, LDHD, FGFBP2, FASTKD5, CFAP73, RPL15, ARSK, SKIC3, CD48, FAM25G,
ETFDH, PTK2, PROC, SLPI, STMN3, LCA5L, CD52, FOLR2, OR7C2, TRAPPC8, SLC35A5, ITLN1, PPP1R26, MAJIN, MMGT1, DUS2, CREB3L4, PRRG2, OR5B12, GOLGA8K, RAB42, CHAMP1, NPY1R, STX5, TMA16,
SETDB2, ERLEC1, SPANXA2, NEGR1, ADGRB3, DCAF8L2, TUBB, PJA2, ACAA2, SUPT6H, SERPINA2, RDM1, TP53RK, MMACHC, AKR1B10, FAM228B, SF3B6, FMR1, STOX1, RAB33B, SCNN1G, EIF1AD, DORIP1, DRC11, REXO2,
PNRC1, EIF3K, MAP4K1, PRR20E, SGK3, SRY, MZT2B, SUPT20HL2, DHX58, ELAVL2, IFIT1, GJD3, RIC3, CUTA, RPS4Y1, MRPL44, AP5Z1, UBL5, FBXL12, UGT3A2, CARD16, CMPK2, NTRK3, BET1, PRR32,
BROX, UBA6, LRIG3, ZNF207, ANTXR2, ZFP14, SF3B4, RPS15A, APH1A, PRDM9, TRIM26, H2BC5, C1GALT1C1, MAGOHB, PIGB, CLEC1B, KLF6, BLOC1S2, PRDM1, ZNF350, IL6R, COA6, GHITM, NBAS, SEM1,
OPN3, AFDN, IRF2, ETV7, AGBL2, SPA17, SLC18B1, NOTCH1, ARHGEF12, TMEM54, PARP14, RHOU, ARL9, H2AC14, SLC41A2, TNF, SLC4A7, PDILT, RAB27A, PRLR, RNF139, CFAP61, LMO3, PPP6C, ARMC8,
GLO1, CNTF, MICAL3, CCNL1, C4BPA, H2BC11, ZNF786, DRG2, SLC35H1, CMYA5, ARTN, OCM, PIK3C3, SFTPA1, GGACT, KTI12, ATP11B, LIG4, ABHD13, FCGR2B, FCGR2C, LPL, KRTAP10-11, ZNF783, AKNA,
DPP4, SC5D, TGM3, TP63, TIMM29, PCDHA8, FGF9, ZNF726, GPHN, PEX11G, MINPP1, TAL2, ZBTB35, PTMS, PCDH15, PMPCB, SH3BP5L, SRGN, ENPP1, PLXNC1, GPRC6A, OR9H1, CT45A8, CASC3, ZNF225,
ATP6V1H, ENTPD1, STK4, TSTD1, KCNIP4, SNX5, SLC25A31, NFIA, DKK4, LRP2, ARMH4, EXOSC4, PPP1CB, NOS1AP, ATF4, MRPL13, MTBP, TJP2, HSPA8, ZC3H13, SERINC1, ECM2, MUC7, SERPINB10, VAMP7,
CMTR2, CIART, LRRC74A, ANGEL1, PLD3, FAM124B, CCL14, ZNF212, NIBAN3, BNIP2, TNFSF10, MOBP, CCNC, GLB1L3, LRRC1, STIMATE, STIMATE-MUSTN1, DEPDC1B, BEST3, ZCCHC10, ZNF30, RSKR, GARIN6, AQP8, FAM117A,
MRS2, ZC3HAV1, CARD6, SLC16A14, COG7, PTRH2, OLFML1, ADGRA3, ROBO4, HOXA10, HOXA10-HOXA9, UBN1, DYNLRB1, RARA, PAX4, LAMB3, BTN3A3, HOXB8, SGMS2, ACRBP, MSANTD3-TMEFF1, RNASE8, NDUFA9, AKAP3, NRBF2,
MYRIP, PCMTD1, ADPRS, ACKR4, SERPINB11, ZFP3, CABLES1, DMRTA1, LRRIQ3, FPGT, INSL6, AP1G1, ETS1, SPRR2E, ACP6, MUL1, NUTM1, NOP10, TBX15, SPINT2, TMEM106B, IBTK, WDR4, ABCA1, TCEAL2,
CYB5R4, SEC24C, PCDHGB3, SKP1, TPSB2, GSDME, BFAR, PARN, ZNF623, TMEM267, TCF7L2, ICAM3, RTEL1, MLNR, ACP7, ZNF649, MRPL4, GPR171, GATD3, CEP70, SLCO1B1, MED19, ARAF, SFTA2, TGFB2,
ARMH3, FMO1, IMPG2, DTWD1, FAM227B, MGST3, CGN, MEIOB, ZFAND2A, GZMK, ST18, SRARP, MAU2, COL15A1, SHMT1, GPR174, ZSWIM4, ASCL3, WNK3, SIRT4, SPATA2, PTGES2, PRPF19, MDC1, CDC7,
TRAF1, NAPEPLD, OLFM4, ITPR3, CD9, PMM1, HMGN5, SPATA12, CLSTN1, CCDC186, NCKAP5, VLDLR, TMEM167A, CCDC163, RAP1A, PDK3, LIPN, DOCK2, DEFB114, SNRNP48, TLN1, CAB39L, PRPH2, FBXO8, IL18RAP,
APOL3, GLOD4, MRM3, GATB, SLC4A5, LGALS3, PTMA, CMC4, RD3L, FRMD4B, GOLGA6A, PLEKHG1, DSG4, MYO1D, H2AC19, NIF3L1, PPP1R2B, TMEM80, POC5, SND1, METAP1, CD72, TMTC2, RHOXF1, SENP8,
CCDC28A, SSX3, ATRAID, VWC2, BTAF1, SPDYE17, FAM47E-STBD1, SPACA3, NUBP2, PEDS1, EIF5B, PTER, OIP5, RPL26L1, MAP4K4, PARP11, DMTF1, RAG1, TAF1A, RPRD1A, NUP107, FANCI, MAP1B, MBOAT1, PRPS1L1,
KMT5C, AAGAB, ELOC, ZNF517, VTI1A, UBE2D2, EVI2A, IL17RA, KCNG4, EEF1AKMT4-ECE2, EEF1AKMT4, HIP1R, TRIM60, ZNF266, CYP2U1, H2AC4, CFAP276, AIFM3, TUBG1, CSTF2T, LUZP4, IMPA1, GRIA4, CD160, NAAA,
MINDY4B, TNXB, HDAC2, HMGB2, HNRNPA1, CBX5, GOLGA8B, ITGA2B, TAF13, ALDOB, HTR3D, RAD51AP1, DEFB116, CRKL, HLA-C, APOL6, GTF2I, VPS13C, SYNGR3, GGA2, KRTAP6-1, FYCO1, TMCC2, PARP12, HOXD3,
ZNF500, RBMY1F, RBMY1E, RBMY1D, AFM, CYP1B1, KDM5B, ELFN1, RFX5, C1QTNF6, MED23, ENPP3, PSMB1, FAR2, PEMT, ADA, ERAP1, RSPH14, RNF138, SETD4, RPP30, LASP1, FBXO46, ADAMTS7, CLCN3,
NEK1, CENPN, RPGRIP1, TXLNG, VIPR2, UBL7, SDR42E1, NRP2, HEYL, LIAT1, KCTD15, BRWD1, LYSMD1, KRTAP5-11, KDM2B, OR4P4, OR4X1, FBXW9, PLK3, RAB26, PIAS2, CCL3, NFAT5, CCDC69, COQ5,
UCHL5, NSUN6, ARL5B, TMED7, TMEM265, SMARCD1, LIMK1, ATAD2, QRSL1, RTN4IP1, RPL23, PRKACG, NT5E, CFI, RO60, OTOGL, IFNB1, ESPL1, H2BC14, GTF3C3, LRIF1, APPL2, SLC39A10, BORA, MZT1,
SPANXN3, SPANXN2, ACBD3, MS4A3, RERG, DBF4, TRPS1, DSN1, HLA-DRB3, DIP2B, ZNF484, NT5C3A, TRAF5, RIGI, CNTN3, USP33, TXNDC12, ATP8A1, ARPC3, SLAMF7, HRNR, GPR34, RPTOR, MTIF3, SRSF4,
FAM151B, MED25, TXNRD3, DROSHA, MBTD1, SCRN3, CIRSR, PPARGC1A, ZFP30, SCRN2, RPAIN, RBSN, YPEL3, POLN, HAUS3, CCNO, SDHD, TIMM8B, CWC25, PIP5K1B, KCNH4, INSIG1, FEZF2, NPL, CD274,
SPAG1, ZC3H4, KRTAP22-2, UBE2L6, ZNG1E, NEB, NENF, TRIM2, GNRHR, MRPS33, CD59, HSFX1, MIIP, OR2A2, ZFYVE1, DPPA4, ARGFX, KRT5, PISD, ZNF213, EIF5, OR6N2, NFKBIZ, ZNF883, CCDC80,
CRBN, TRPC1, WDR5B, WFDC11, TAFA2, HEXA, RWDD3, NSMCE4A, PELP1, ATP6V0A2, UGT2B15, ZNF791, KRT23, TMEM200B, PRR15L, HNRNPR, MBD1, PSPC1, SEC14L6, AARS2, ZNF675, ASIC5, MDFIC2, TRAPPC12, CCND2,
NOL8, DCTN5, PALB2, ABCG2, YIPF2, CDKN3, SMAP2, CBLN2, SLC30A4, HNRNPA3, KRT2, CLASRP, TFF2, DDX24, IFI27L1, ZNF101, ZNF114, SUPT20H, EXD2, TMEM45B, TYRO3, PRR29, IGSF8, STK36, RNF25,
BASP1, ABCC6, ATXN3, NUDT22, TMEM186, STIL, KCNE4, PUF60, DDAH1, ATP5F1D, GBP4, SLC35F1, TNR, DHDDS, LYRM1, NME1, HOOK2, NFE2, COPZ1, DMXL2, ZNF331, CRAMP1, ETV5, NR2C2, ZFP42,
CCDC93, CFAP68, ZNF284, ANGPT1, RPP38, KRR1, SRRM2, FCHSD2, ZBTB41, TFPI2, KRT24, OR8D1, SLC16A7, RBM8A, SDR39U1, CFHR3, ATG14, GTPBP1, MS4A18, HIGD1C, BMP2, KCNH8, POLR2E, PCDHGB5, LY6G6F,
CENPW, PPT1, ZNF487, MARCHF2, RNF19A, SNAPIN, ATF7, LALBA, ZNF841, ZNF432, ARID4A, HERC2, XRRA1, SPCS2, TOMM7, CHEK2, ZDHHC17, UTY, NECTIN2, TBK1, PRSS58, NUDT8, RIN2, RGPD6, PEX11B,
CCDC148, RPS4X, TRAT1, ESF1, SPRY3, TLR9, SIAH3, KRT6B, KRT6C, KRT6A, COX5A, GDPD4, UNK, RAB33A, EMB, GBP7, BCLAF1, HOMER3, HSPB6, ANKIB1, DNAJB12, ZSCAN5B, ABCC2, LONRF3, ADAMTS15,
ABCA10, RBM39, ZNF548, LIPF, NUDT3, DIAPH2, UHMK1, FRMPD3, HDDC3, MYO10, PPP1R16B, ZNF550, OR52W1, PPM1K, ZSCAN10, TSPO, SLC37A3, IGFBP6, NXPH2, SNX20, FUT5, NYX, RAP1B, KRT36, LDHA,
KLRF2, CEP290, TMTC3, IFNK, ITGB3, OR1B1, PCDHA12, MYOF, EFCAB7, MAPK8IP3, ESCO2, ABHD17C, RRS1, UXT, L1TD1, CCDC77, KDM5A, ANXA3, TAX1BP1, AP2B1, ZNF836, CD1E, EBF1, CD209, CNTNAP5,
SLC40A1, MDFIC, WNT16, CA3, MCF2, CADPS2, ADAMTS3, ZNF766, GON4L, SYT12, PIEZO1, LARP7, ZGRF1, ABHD16A, VSIG2, APAF1, IKBIP, DRC5, OR8G1, TRAPPC14, CCNG2, ZNF554, MNDA, KLHL24, ZNF280B,
SNRPE, THRA, RNLS, MRFAP1L1, GORAB, SLC25A40, TNFAIP3, SCIMP, HEPHL1, SOCS2, ZNF394, RORB, NEMP2, CCL20, MAP1LC3C, FAM47B, GXYLT2, ZKSCAN1, PTPN21, CDR2L, TRPV4, PIGV, ELP5, PHYHIP, VRTN,
ABCD4, ZCCHC3, EIF1AY, ISCA2, OR52N2, RUMY4, SDHAF1, ATP1B1, SPATA24, AATF, HTR2B, CSF3R, IQGAP3, ABCB4, GSN, TSC22D3, NLRP2, PIK3C2G, TMLHE, ZNF202, ABT1, SPDYC, LYPD4, VAMP8, ZNF835,
PCDH10, BRMS1L, SOX9, RNF146, NOL4L, EEF1G, CTNNB1, PDE1A, TAF10, ZNF396, SMKR1, NUP98, PGAP2, OR14J1, ANKRD30A, TLX3, PCDHA13, RFLNB, TUT7, MLLT11, CHMP4B, IL12RB1, SLC7A4, MRPL37, HENMT1,
THAP12, PKN2, CFC1, LNX2, BHLHE41, PRSS21, MAB21L2, COL25A1, UBOX5, BAG2, DEPDC5, TOR1AIP1, NAA15, ST20-MTHFS, RSPO3, CLDN8, GCLM, SRSF2, CNBD2, PKIB, LILRB4, ARMC3, RAVER2, PPIE, SLAMF1,
ZNF404, WAS, FRMD4A, P2RX3, ARMH2, BRINP2, CCDC157, SF3A1, CNTRL, CCNL2, DPP6, MTRF1, TMEM129, FBXO40, PGCKA1, OR5M10, OR1R1, NOP2, CDC25A, EIF3C, NUP54, VCY1B, MUC22, SMOX, RFX4,
MECP2, BOD1L1, IL22, ZNF69, KLHL6, KCNV2, ABCB1, ZNF670, CLCN4, ARHGAP11B, ARHGAP11A-SCG5, DCP1B, NCF1, PDE4A, VIPR1, KAT6A, TRMT61A, RAPH1, NEK4, SYCP2, CABS1, SNX27, FAM178B, FMNL2, ARMCX6,
TIA1, RHOJ, YPEL1, OCLN, FOXD3, F9, OTUD5, PPM1G, CT47C1, ZNF160, FAT4, EMX2, KHDC1L, TPP2, GLRX2, POLH, CPPED1, PDCD2, CFAP57, MAML2, SNX14, TSLIG3B, RCOR1, COL11A1, ZFP92,
MEI4, ZNF699, TEX19, ASB9, AP3M1, NDUFV3, TRPC5, RTL4, PLPPR4, TP53BP1, SENP7, FOSB, GNB5, TMPRSS13, EVA1A, FGF14, MORN3, OR10A6, SHOC2, VPS18, DSPP, KLK9, GDF5, DEFB132, L3MBTL4,
KRTAP9-9, ZNF154, MEIKIN, ATF6, OR52E5, BPNT1, SIX3, LAP3, EXOSC1, BCR, OR1F1, FAM47C, MPZ, PCDHB11, SPRR2A, PROM2, ING1, CDK2, STAG2, CCR5AS, CELA2B, NPIPB13, PADI3, NKX2-8, ZEB1,
H2AC25, H2BC26, HAUS6, ORM1, RBM46, PPP2CB, OR9Q1, BCDIN3D, BMP5, BRWD3, ADAMTS14, VSTM5, RAB3GAP2, STING1, RSPRY1, PSME3IP1, SPG7, CHIT1, ZWILCH, CLEC19A, SMCR8, TOP3A, OR2M3, GOLGA6L7, TMEM176B,
CFAP95, ANKS4B, AOC1, LZIC, NMNAT1, IRX1, SUGP1, SPANXB1, BOD1, NLRP14, ZNF214, PITRM1, GABRG3, DOK2, LZTS1, RAB23, RPA3, OR9A2, TTC23L, JKAMP, PNISR, L3HYPDH, ISCU, IRAK1BP1, PRDX5,
TAF5, ACSM1, SPINK1, RBBP5, CACNA1A, ATG2A, PPP2R5B, RSL24D1, UGT2B7, RNASEL, SEMA6C, DHRS2, TOP2B, VKORC1, SSR3, SPIRE2, HAUS1, ATP5F1A, NOX1, GRAMD1A, SFSWAP, CCDC90B, TUBB8, ANGEL2, LHFPL1,
TSPAN18, AK9, PGAP6, TRAF7, FBXO32, HAUS5, PM20D1, ACTN1, TMEM102, NANOG, GKN2, SPRR2D, TCEANC2, DUSP19, SETD6, DNAJC16, CASP9, TMEM168, PDCD6IP, LHX1, ANKRD45, GOLGA6L2, GCA, ZEB2, CALY,
WDR70, SPATA17, ARMC10, OOSP1, SFPQ, MDN1, SGO1, CCM2, MIS12, DERL2, GPR85, VPS45, OR5C1, STK17B, CCNT2, DBF4B, BRCC3, KRT78, RNASEH2A, ALKBH1, SLIRP, AK8, TMEM268, SSX2, TRIM25,
SMNDC1, TCTA, CLBA1, MSRB1, STX12, BIRC6, IGF2BP1, IPPK, MED13, PDGFRA, SAR1B, MAX, KLRG1, EHD3, CAPN14, DPM1, MOCS3, BANP, TPD52, PLSCR4, NISCH, MINDY3, CORO1C, ARL6IP1, ZC3H6,
FABP9, HACD1, PROZ, GPR158, COPS6, SPTY2D1, SLC41A3, CCNB3, THAP10, LSM8, WDR91, TTF1, DIRAS3, PIGF, LRRD1, PCM1, OPN4, SIGLECL1, PCIF1, NAA16, NMD3, TMEM33, GFI1B, OR2K2, IRX6,
NAA35, ZNF514, SLC8A3, RPS6KB1, TUBD1, TAF9B, HOXD1, EIF4A3, IER3IP1, H3C13, NTPCR, SEC24A, OR7A5, OR7C1, CCDC116, FEM1C, PCDH18, DHX37, PSMC5, PRSS8, AP1AR, CDC14A, BIRC2, TIMM13, ERLIN2,
FAM90A19, S100A14, MSI2, LEMD2, LHX6, SDHC, XKR7, ROPN1B, ETS2, ARHGAP11A, PPTC7, ZNF217, MMAB, DDX41, HRURF, SSX5, SLFN11, EFCAB13, PPDPFL, ABCA12, TCN1, INO80E, NKX2-3, GPR84, TOGARAM1,
CCL17, ST6GALNAC1, ARK2N, YEATS2, PDE8B, AP5S1, CNDP2, FCHSD1, PRKAB1, GALNTL6, TMEM63B, FGL2, CALM1, CEP89, GPATCH1, FCSK, RNASEH2C, SPEM3, ZHX2, NDUFA5, STXBP1, NIBAN2, GTF2H1, HPS5, CEP41,
TEX54, SELENOF, PTGER4, MATK, ZNF665, EPRS1, KRTAP13-4, RMI1, MOAP1, LYSET, LRPAP1, NANP, DSG1, XCL2, TIGD7, IL6, EDC3, ZNF75A, POMT2, TRAF6, HBP1, TRPC4AP, AP5B1, SPATA31D1, OOSP4A,
ALG3, RGMB, MCM7, MRAP2, PTGER2, ZNF558, MBD3L1, MFSD11, SZT2, MED8, PAK1IP1, IZUMO1R, GTF2H2, SLC6A2, RPF1, CRYZ, TYW3, SIDT1, SIVA1, ZNF215, ITGB2, PTCD1, ATP5MF, ATP5MF-PTCD1, ALDH3A2,
RAB6C, VPS29, LSM5, AVL9, EMC1, SH3GL2, NMI, CTNS, H2BC1, H2AC1, LRRN4, DHX34, BRIX1, PLOD1, FAM240A, POLG2, SBDS, MEOX1, MB, PPP1R2, TMEM68, DNAH12, OR10G4, IDS, MTNAP1,
ZPBP2, NAF1, VDAC2, FOLH1, GPS1, NHERF4, ARPP19, LEF1, SPATA20, ACSBG2, IPO4, COX15, TAS2R8, MAPK1, SPAG11A, GNG7, FBLN5, ZNF251, UBTFL1, ZNF626, BLCAP, OR5AN1, FGA, PKN1, TIPE2,
TNFAIP8L2-SCNM1, ADCYAP1, RLIM, PCDHB5, DRD1, DPM3, KRT35, ALG12, SPDYE11, SPDYE12, UFC1, LACTB2, SERPINI1, PDCD10, POLR1B, NDUFS4, DAOA, STAU2, UBE2E1, RGN, TAS2R30, IFT81, RIPPLY3, EXTL2, SLC30A7,
XRCC4, ISOC2, BTRC, COL21A1, AP4E1, AKR1A1, GRB7, ZNF385D, USP51, NOC3L, PPP1R3A, EMC4, LRRC41, COMMD8, MBD6, OR4C45, NOL9, RIOK2, ZNF79, DYTN, PGAP1, CDY1B, CDY2B, EAF1, SEC62,
IL4, OR10R2, FAM209B, ITPRIPL1, TBXT, KRTAP10-7, ARHGAP19, ADAT2, LZTFL1, AXDND1, CALML4, TAS2R10, CEP350, NIPSNAP3A, CIC, TIMM9, KIAA0586, ABCA4, TAAR2, USO1, ZNF615, PDE3B, NUMA1, LRTOMT, ACTL10,
PLEKHD1, MICU3, C1D, FOXN4, SPDYE16, OR7D2, ATP2C1, KIFC1, GRSF1, TMEM238, RPL28, MS4A13, ANAPC15, SP8, SCAF8, ZNF99, TMEM174, MCMDC2, DNAAF11, RPL14, CNTN1, PIGM, ZNF382, PRELID2, NNT,
LYN, PRPF6, DCP1A, SPINT4, NQO1, DPEP3, TNKS2, ENKUR, VPS72, ZNF169, PDE1B, ZNF43, RBM5, FASTKD4, FASLG, ZNF780A, NOD2, UBP1, BANF1, SLC7A3, OR6K2, LYPLAL1, SAP30BP, RECQL5, NBPF3,
RASSF3, CNPY2, PCDHA9, ARL5A, KISS1R, TMEM214, OR56A1, FIG4, ARHGEF5, PGLYRP4, SPNS1, PGA3, CXXC4, ZNF829, ZNF568, TOX4, TTLL10, COPA, MRPL17, TM4SF19, IFT54, PDCL, SCN1A, CD163, CD40LG,
OPHN1, HSPBP1, PSMA8, FOXN3, ZNF845, IGFLR1, CDC42EP1, NARS2, CRIPTO3, FCRLB, PDE6C, CDKL4, TACR3, RHEB, CDH20, XRCC5, TADA3, MBD4, ALKBH6, FAM111A, ORM2, AGTR1, NKX6-1, FLG2, SCYL3,
COL26A1, TRIM73, BIRC3, ZNF75D, ZNF449, GLIS1, DYRK1B, NPRL2, PLAAT1, ALPG, ANKLE1, TPO, APBA3, SPAG16, CYLD, PLA2G4C, LRRK1, F8, CRIM1, UBE4A, OR10A2, CACNA2D1, CUTC, TMEM70, GTF3C6,
SLC39A8, RSPH4A, PGAM5, GLG1, MMRN2, IL4I1, DDX53, MMP15, HEXIM1, NOM1, ABCB5, SMOC1, RNF6, PGA4, PGA5, TSPY10, IL20RA, DTX3L, IRF7, KLHL18, GRWD1, TMED8, SAMD15, SECTM1, XRN1,
DDO, PSMA5, RUFY4, RAB36, PPP2R5E, GRM5, HLA-E, HAT1, EXOC6, NUDCD1, ENY2, KMO, CYTH3, KLHL7, ZDHHC11B, KCTD6, PTH2R, RSRC1, BPHL, SCIN, REM1, CRYAB, HDX, OTX1, INF2,
CDC14C, AADACL2, ING4, E2F3, CNGA3, H3-4, EIF2A, APOL2, WSCD2, NEU3, ATP8B2, ZC3H7A, SYTL3, AKAP11, TMEM41A, GTF2F2, UBL4A, CASP1, TAS2R50, ZNF570, SERTM2, TUBA1A, HAVCR1, P2RY12, GRIK5,
PATL2, B2M, MKKS, ALG8, RPS6KA1, PFDN4, AQP9, USP46, LRRC72, USP6NL, TCP11X2, ATP2A3, MDM2, PAX3, ASH1L, MSTO1, PNPO, RPS7, AP3S2, SBNO2, RBM33-DT, SOX5, FCGRT, GPR143, KRT12,
EIF4ENIF1, RPS12, PLA1A, ZNF426, DGCR6L, USP44, OR5H1, CEBPG, RHEBL1, PABPN1L, MAP7D1, CORO6, TWIST2, RNF224, DNASE2B, STYK1, ZNF750, OXGR1, CDYL, GPR39, COMMD3-BMI1, SPATC1, ZBP1, GRK6, TMEM86A,
TTC5, STAT1, GLT8D2, HCFC2, NAIP, MYBPC3, YME1L1, FPR3, WDR25, BAHCC1, SLC9C1, SF3A3, NABP1, ZGPAT, UHRF2, ST6GALNAC5, KIZ, HLA-G, FCGR1A, TPD52L3, TMEM50A, RSRP1, TGFBR1, MAPKBP1, SYTL5,
OR4M2B, OR5M3, COQ8A, RC3H1, IFT122, ZNHIT3, RPL23A, GPR42, SFI1, SPECC1, HEPH, NAA60, PNO1, TTPA, HRK, NRN1, ACVR2A, TBXAS1, OR4C3, AGMO, CCDC184, ACTR3, CLDN25, SH2D3C, CPSF1,
UQCC3, LRATD2, SHTN1, MRPS7, VPS54, LEUTX, CRYGA, NCLN, RBM19, FANCD2, ZNF175, EFCAB14, ZNF716, DKK2, COX5B, IGHMBP2, MRPL21, POT1, PCYT1A, WWTR1, SYNPR, BCO1, NCF4, ATP1A4, ALPK1,
PRSS3, MAP2K5-DT, DUSP28, GIMAP8, GK, THRAP3, CXXC1, RAB27B, PRMT6, RNF122, PAFAH1B2, DRAP1, IFI6, ODAD4, PCED1A, H2AB2, PAIP1, PACS2, MEF2A, INPP1, SART3, FBXW11, PRR23D2, SLC36A1, ACBD5,
MIER3, MCTP1, CFHR4, TMCO2, ANAPC2, SSNA1, MPZL3, KCNJ2, PICK1, UMODL1, SIX1, PRRX2, KLK10, CAND2, NUAK2, VSNL1, MYLK, TIGAR, RIMS1, OCIAD1, PRSS54, GINS3, MAP2K3, RPS20, SLC25A36,
PCSK9, OR52J3, DNAJB6, SLCO1C1, RSAD2, NAT16, MRGPRX1, HCAR3, ARHGEF26, EGLN1, P2RY10, SMARCAL1, TFAM, CLPTM1, FAHD2B, UTP18, OR51G1, IL1R2, TAF2, CYB5R5, VASP, F11R, TRMT10C, DES, NUP133,
IL2RG, LAMTOR3, RALGAPA1, TSPAN19, ZNF180, YES1, IGFL4, ADD2, IL31RA, PITHD1, AZIN2, CHRNA3, CXCL1, UFM1, FNBP4, PAICS, FTH1, FTHL17, TRAPPC3, HLA-DQB2, KIF5C, CYSLTR2, MAP3K21, FABP7, TRIO,
RUSF1, CCDC112, COMMD3, UQCC4, SLC26A11, ANGPTL1, SRCAP, HLA-F, KAZALD1, UTS2R, ZNF451, MKI67, ERH, MRPS10, NOPCHAP1, SLC7A11, TMEM192, CKB, RDH11, FBXO4, OR8U1, IER5, LSG1, OARD1, TBCCD1,
CT45A5, ARF3, LIPI, THUMPD2, CSRP2, FFAR1, PPP1R15B, SS18, COL12A1, PNRC2, HYKK, SGMS1, ZNF595, FAM76A, HNRNPA0, PRDX4, DCBLD2, WBP4, GPR87, BTF3L4, TPT1, RANBP1, ZNF415, LIPT1, TSGA10,
TMEM140, HTR3C, AMER3, DPEP2NB, B4GALNT3, MS4A4A, HEXB, MICU1, MCM10, H2AZ1, TMEM69, BORCS5, TLE6, PSMF1, TAF7L, CDPF1, ANKFN1, NBEAL1, BTC, ALDH4A1, ISG20L2, ABCA2, ITGB7, SNX7, R3HCC1,
SCGB1D2, FOXL1, NR5A1, GALR1, OLIG2, LTA4H, TLCD3A, UBAP1, KXD1, ABCA6, OR10P1, ANXA2R, KIFC3, OR8B3, RNASEH2B, RAB43, NDFIP1, SYF2, SCML1, CENPK, PPWD1, NICOL1, MIPEP, ANKRD42, VGLL2,
CHRNA6, PDPR, MYD88, HNRNPD, UGT8, STEAP1, BLM, OR8J3, PKP4, TMEM61, EVC2, H2BC13, TGM7, RDH8, NAA25, TENM1, TTBK1, TMBIM1, NEURL1, FARSA, ZNF589, ARID1B, OR52B2, AK7, RASAL2,
ZNF248, OBSCN, PDHX, SRFBP1, PDCD2L, PACSIN1, TEKT3, LDAH, MAP4K2, NKAPL, GPX6, DHX36, OR5H15, STK31, ULK4, PABPC4, TRIM69, APOLD1, YBX3, ADRA1D, HSD17B4, RAET1E, RCC2, SLC11A1, TLE2,
APOOL, ZYG11B, PAK4, RNF10, PRRG4, BNIP5, THOC2, PLAAT3, CBLL1, SRSF5, GAN, SON, AP4S1, TMEM254, ARHGEF25, CYP2J2, ZC3H15, DGAT2, HNRNPUL1, ZCCHC14, DCAF8, NLGN4X, PCDHB10, LRRC3B, ZNF174,
ZSCAN32, HAO1, SDE2, SRP68, KIAA0319, WEE1, IL33, NSUN4, ENTPD7, MRPL10, LRRC46, SLC25A53, SLC25A11, MEAK7, SLC16A13, RBM23, AIG1, TIMM10, WDR77, SPSB2, THUMPD1, SETX, ASB15, ATP5F1E, F2R,
ZNF761, KDM1A, TEX46, CNOT10, ARMC2, ANKRD49, MRE11, POMT1, SCNN1D, MAP3K8, SDC2, BRPF3, TMX3, CCDC102B, CWF19L1, PEX39, ULBP2, MED4, NRIP3, SLC17A3, IFT22, CSTPP1, DRAM1, ABCD1, TMEM229A,
TARM1, FABP4, ZCCHC8, UNC93A, MARCHF11, PCBP4, HSD17B11, GNGT2, CILP, EIF3D, ZNF708, SCLY, TMIGD1, LNX1, SERINC4, ITGBL1, NSA2, GPX2, LPIN3, CPQ, DDX3X, TNNT1, ZNF106, FAM91A1, SEMA7A,
OR2T35, MACROH2A2, NMNAT2, POU6F1, H3Y2, NR3C2, SNRNP27, ZFP28, ZNF454, FAM229B, TCERG1, RIPK4, HPS3, SLC13A4, CHST10, ADGRG7, IL1B, REEP1, RBM28, PSD4, SLC6A20, OR2AE1, ANKHD1, KANSL1, STOML1,
PML, NAP1L2, SCML2, ZNF541, ADAMTS8, DLGAP3, SCO1, PNPT1, ZNF444, DBR1, C3AR1, TMED2, GML, OR2T11, COQ10A, ENG, ARHGAP9, MRPL53, SEMA3A, ZBED8L, GSK3B, POMC, TACR1, OR4F29, OR4F21,
OR4F16, UNC45A, DEFA5, CEP192, GLOD5, SLC22A4, SULT2A1, TRAP1, DUSP14, CYP2A6, ANKS3, DNAAF8, PTPRU, EGLN2, ZCCHC9, SMIM23, PNKD, IHH, CIRBP, NPY2R, ECI2, RELA, ODF2L, COL17A1, HDAC1,
GLUL, HPCAL4, SLC2A8, HUWE1, RAB19, OR5BS1, PPIP5K2, GIN1, RASSF1, OR10H5, TBC1D4, RPL6, NKAIN3, TCERG1L, HMBS, ALAD, ZFP69, SPACA1, TOR1AIP2, FITM1, SHISA3, SLC22A9, DAXX, SCARB2, TNRC6B,
IVL, TMEM9, PHF2, MTRES1, TOP2A, SERPINA10, SLC35A2, SPARCL1, GABRA1, CENPM, SMIM45, SLC29A2, TIGD1, EIF4E2, ZNF311, NPIPB7, PCDHGB1, MLLT1, GRHL1, PCDHA11, CYP4Z1, OLFML2B, CYCS, EFNA4, EFNA4-EFNA3,
DPY19L4, KCNQ4, TSNAXIP1, PGGHG, IGBP1, GOLGA1, SLC52A1, DEPDC1, TSPYL2, GPR135, OBI1, MIF4GD, DNAJC10, TAS2R19, PIM2, COG1, LUM, ATG2B, EVI5, PTGR2, PHOSPHO2, KLHL23, CFAP210, NAA11, SPTBN1,
ANKRD35, KIF14, CAPZA2, CRACR2A, TMEM182, SLC67A2, VCX3A, ZNF785, OXSM, KLK6, ZNF677, LNP1, TOMM70, NMRK2, BBOX1, MATN2, SIN3A, H2AC6, ADIPOQ, SEMA4D, GNG11, MSANTD5, PCDHGA12, BMP2K, HCAR1,
SCLT1, ATP6V0A1, GALNT5, SNRPA, OOSP4B, KRTAP22-1, NBPF10, ZNF189, MRPL50, TCHHL1, SRPX2, NLRP10, DDX50, LAMA1, KRT19, LSM11, PRELP, TAS2R46, NCEH1, KRABD4, RNASE2, NSF, ADGRE3, RAMACL, ZKSCAN7

Link: https://ncbi.nlm.nih.gov/gene/3394
